Gene set: AGS
Species: Homo sapiens
Database: Harmonizome dataset CCLE Cell Line Gene Mutation Profiles
Set type: cell line
Association: gene-cell line associations by mutation of gene in cell line
Measurement: gene mutation by hybrid capture sequencing

Genes (181):
AAK1, ABCC4, ACACA, ADAMTS19, ADAMTS20, ADGRG4, AFF1, AKAP12, AKAP9, AKT2, ALPK1, ALPK2, APAF1, AR, ASPH, ATP11A, ATP8B1, ATRX, BCL9, BCR, BMP4, BUB1B, CAMK1D, CAMK2D, CASP8,
CCDC6, CDC73, CDH1, CDKL2, CEP43, CHD1, CHD5, CIC, CLTCL1, CNTN6, CPNE5, CREB3L2, CSF1R, CTNNB1, CUBN, CXCL12, CYP19A1, CYP27B1, DCLK1, DST, EGF, EIF4A2, EIF4G1, EP300, EPHA6,
EPHA8, EPHB1, ESR2, ETV1, FANCI, FER, FGFR3, FLI1, FLNA, FN1, FZD1, GNAS, GRIA3, GRIN2A, GRK5, GUCY2C, HIF1A, HIP1, HSP90B1, IKBKB, IL6ST, ILK, ITGAV, ITGB1, ITGB8,
ITIH6, ITPR1, ITPR2, KAT6A, KAT6B, KLK7, KRAS, LGR5, LRP1, LRP2, LRRK2, MAF, MAMDC4, MAML3, MAP2K5, MAP3K1, MAP3K14, MAP3K5, MAP4K4, MAPK10, MARK3, MAST4, MATK, MDM2, MSH3,
MSH6, MUTYH, MYH11, MYH9, MYLK3, NAV3, NCAM1, NEK3, NEK5, NF1, NFIA, NIN, NIPBL, NKD2, NOTCH4, NPR1, NPR2, NPRL2, NR1H2, NR3C1, NUP153, PAK5, PAX3, PCM1, PDE4DIP,
PDGFRA, PIK3C2B, PIK3C2G, PIK3CA, PKN3, PRKACB, PRKD3, PRKDC, PTK6, PTPRD, RANBP17, RBPJ, RECQL4, RHOA, ROBO2, RPS6KA3, RPS6KA6, RPS6KL1, RUNX1T1, RUNX2, SACS, SEPTIN9, SLC14A1, SLK, SMG1,
SMURF1, SMURF2, SNRK, SOCS3, SOS1, SPEG, STK25, STK31, STK38L, TAB2, TAOK3, TCF21, TEC, TGFB2, TIE1, TLK1, TLR9, TMPO, TNRC6B, TP63, TPR, TRIM24, TRPM6, TRRAP, TTN,
UBR5, URB2, VEGFC, WNK1, WNK4, ZNF217
